arachidonate 15-lipoxygenase activity
Sus scrofa, Gene Ontology annotations

Catalysis of the reaction: arachidonate + O2 = (5Z,8Z,11Z,13E)-(15S)-15-hydroperoxyicosa-5,8,11,13-tetraenoate.

Identifier: GO:0050473
Parent terms: is a oxidoreductase activity, acting on single donors with incorporation of molecular oxygen, incorporation of two atoms of oxygen
Aspect: molecular function
Evidence codes: IBA biological aspect of ancestor; IEA electronic annotation; ISS sequence or structural similarity

Genes annotated directly (3):
- ALOX15 (arachidonate 15-lipoxygenase): enables, IEA; IBA; ISS
- ALOX12 (arachidonate 12-lipoxygenase, 12S type): enables, IEA; IBA
- ALOX15B (arachidonate 15-lipoxygenase type B): enables, IBA; IEA
